Set: TG(24:0/24:1(15Z)/18:4(6Z,9Z,12Z,15Z))
Species: Homo sapiens
Database: Harmonizome dataset HMDB Metabolites of Enzymes
Link: http://www.hmdb.ca/metabolites/HMDB47359
Set type: metabolite
Association: protein-metabolite associations by manual literature curation
Measurement: association by literature curation

Genes (34):
APOA5, CEL, APOB, CPT1B, PNPLA3, APOE, PNLIPRP2, MOGAT1, LIPC, LIPE, LPL, PNLIPRP1, APOA1, LIPF, PLB1, MGLL, CPT2, MTTP, CETP, LIPG, PNPLA4, LIPA, DGAT1, APOA4, MOGAT2,
CD36, CES1, SLC27A1, PNLIP, DGAT2, CPT1A, APOC3, MOGAT3, P4HB
